ALDH1A1
Homo sapiens, Harmonizome dataset Pathway Commons Protein-Protein Interactions

aldehyde dehydrogenase 1 family, member A1. The protein encoded by this gene belongs to the aldehyde dehydrogenase family. Aldehyde dehydrogenase is the next enzyme after alcohol dehydrogenase in the major pathway of alcohol metabolism. There are two major aldehyde dehydrogenase isozymes in the liver, cytosolic and mitochondrial, which are encoded by distinct genes, and can be distinguished by their electrophoretic mobility, kinetic properties, and subcellular localization. This gene encodes the cytosolic isozyme. Studies in mice show that through its role in retinol metabolism, this gene may also be involved in the regulation of the metabolic responses to high-fat diet. [provided by RefSeq, Mar 2011] (NCBI Entrez Gene Database, 216)

Link: http://www.ncbi.nlm.nih.gov/gene/216
Set type: interacting protein
Association: protein-protein associations from low-throughput or high-throughput protein-protein interaction data
Measurement: association by data aggregation

Genes (11):
ADPRS, ALDH2, BRCA1, FAU, HNF4A, NEDD8, NOS2, NUPR1, POT1, SUMO1, UBC
